miR-28-5p/708-5p
Mus musculus, TargetScan Mouse

Method: predicted from conserved seed matches in 3' UTRs; 8mer sites are usually the strongest, then 7mer-m8 and 7mer-A1

Predicted targets whose best site is 7mer-1a (10):
Arhgap5 Cog8 Derl3 Gpr88 Kras Lurap1l Marchf5 Mtmr3 Srsf1 Tmem107

Predicted targets whose best site is 7mer-m8 (123):
Aak1 Ablim1 AI606181 Amigo1 Arih1 Ark2c Atad2b Atp1a4 Atpaf1 Avpr2 Bcam Bivm Braf Bysl Cabp7 Cacng2 Cask Cdc42se1 Cdca2 Chm Chpf2 Chtf8 Cntfr Crim1 Csf1
Csnk1g1 Cyth2 Dcc Dennd2d Derl2 Dnmt3a Efnb3 Eif5b Elf4 Eme2 Erich2 Ero1a Etf1 Foxm1 Gabrg3 Gda Glg1 Gm10545 Gm49322 Gmppb Gnai2 Grb7 Gria4 Gsx2 H3c10
Hspa4l Iffo2 Il15ra Impdh1 Iqsec2 Itpkb Kcnj4 Kdm5c Kif3c Kpna4 Lbh Lrrc14 Lsm12 Luzp1 Map3k13 Map3k3 Mat2a Mlst8 Msl2 Mtss1 N4bp1 Nnat Nol7 Nras Ntm
Onecut1 Orc4 Osbpl7 Otub1 Pafah1b2 Pdzd4 Pgs1 Pigv Plppr5 Pou2f2 Ppp6r3 Prcc Psmf1 Ptprf Qki Rab8b Rbm15 Rbm26 Rc3h2 Rfxank Sbno1 Sdc1 Sgms2 Slc25a12 Slc26a9
Slc29a1 Slc7a14 Smad3 Smarcc2 Snx11 Socs7 Sp1 Sphk2 Ssh2 St6galnac5 Tex261 Tln2 Tmem19 Tmem200b Trit1 Trps1 Ttbk1 Tubgcp6 Txnl1 Ush1g Vamp2 Wipf2 Zfp385c

Predicted targets whose best site is 8mer (61):
- Adh6-ps1 (alcohol dehydrogenase 6 (class V), pseudogene 1)
- Amph (amphiphysin)
- Arhgap23 (Rho GTPase activating protein 23)
- Asns (asparagine synthetase)
- Atg9a (autophagy related 9A)
- Bambi (BMP and activin membrane-bound inhibitor)
- BC024139 (cDNA sequence BC024139)
- Bcl2l13 (BCL2 like 13)
- Ccdc71l (coiled-coil domain containing 71 like)
- Chl1 (cell adhesion molecule L1-like)
- Cox17 (cytochrome c oxidase assembly protein 17, copper chaperone)
- Cpeb3 (cytoplasmic polyadenylation element binding protein 3)
- Cpne4 (copine IV)
- Dkk3 (dickkopf WNT signaling pathway inhibitor 3)
- En2 (engrailed 2)
- Epb41l1 (erythrocyte membrane protein band 4.1 like 1)
- Fam107a (family with sequence similarity 107, member A)
- Fbxl17 (F-box and leucine-rich repeat protein 17)
- Fhip1b (FHF complex subunit HOOK interacting protein 1B)
- Fignl2 (fidgetin-like 2)
- Foxj3 (forkhead box J3)
- Foxn3 (forkhead box N3)
- Garre1 (granule associated Rac and RHOG effector 1)
- Gm17546 (predicted gene, 17546)
- Gpm6a (glycoprotein m6a)
- Hoxa11 (homeobox A11)
- Hoxb3 (homeobox B3)
- Kit (Kit proto-oncogene receptor tyrosine kinase)
- Lypla1 (lysophospholipase 1)
- Man2a1 (mannosidase 2, alpha 1)
- Map3k5 (mitogen-activated protein kinase kinase kinase 5)
- Mosmo (modulator of smoothened)
- Ncbp3 (nuclear cap binding subunit 3)
- Ncmap (noncompact myelin associated protein)
- Notch1 (notch 1)
- Otof (otoferlin)
- Phldb2 (pleckstrin homology like domain, family B, member 2)
- Plekhg2 (pleckstrin homology and RhoGEF domain containing G2)
- Pmf1 (polyamine-modulated factor 1)
- Ptpn6 (protein tyrosine phosphatase, non-receptor type 6)
- Rap1b (RAS related protein 1b)
- Rbbp5 (retinoblastoma binding protein 5, histone lysine methyltransferase complex subunit)
- Rho (rhodopsin)
- Rpp14 (ribonuclease P 14 subunit)
- Rskr (ribosomal protein S6 kinase related)
- Sdccag8 (serologically defined colon cancer antigen 8)
- Sesn3 (sestrin 3)
- Setdb1 (SET domain, bifurcated 1)
- Shprh (SNF2 histone linker PHD RING helicase)
- Skida1 (SKI/DACH domain containing 1)
- Slc44a5 (solute carrier family 44, member 5)
- Slco3a1 (solute carrier organic anion transporter family, member 3a1)
- Slfn5 (schlafen 5)
- Slk (STE20-like kinase)
- Ssrp1 (structure specific recognition protein 1)
- Tcea3 (transcription elongation factor A (SII), 3)
- Tmem245 (transmembrane protein 245)
- Tmem260 (transmembrane protein 260)
- Tns3 (tensin 3)
- Trp53bp1 (transformation related protein 53 binding protein 1)
- Wbp4 (WW domain binding protein 4)
